# unsaturated fatty acid biosynthetic process

Organism: Rattus norvegicus
Source: Gene Ontology annotations
Aspect: biological process
Evidence codes: IBA biological aspect of ancestor; IDA direct assay; IEA electronic annotation; IMP mutant phenotype; ISO sequence orthology

The chemical reactions and pathways resulting in the formation of an unsaturated fatty acid, any fatty acid containing one or more double bonds between carbon atoms.

Genes annotated directly (9):
- Armc5 (armadillo repeat containing 5): acts upstream of or within, ISO
- Decr2 (2,4-dienoyl-CoA reductase 2): involved in, ISO
- Fabp1 (fatty acid binding protein 1): acts upstream of or within, ISO
- Fads1 (fatty acid desaturase 1): acts upstream of or within, ISO | involved in, IDA PMID:11414679; IEA; ISO
- Fads3 (fatty acid desaturase 3): acts upstream of or within, ISO | involved in, IEA
- Scd (stearoyl-CoA desaturase): involved in, IDA PMID:2892838; IMP PMID:7947684; IBA; ISO
- Scd2 (stearoyl-Coenzyme A desaturase 2): involved in, IBA
- Scd3 (stearoyl-coenzyme A desaturase 3): involved in, IBA
- Scd4 (stearoyl-coenzyme A desaturase 4): involved in, IBA

Genes annotated directly: involved in, IEA (9):
Elovl4 Fads2b Elovl5 Elovl3 Elovl1 Fads2 Elovl2 Elovl7 Elovl6

Further genes annotated to more specific terms (29):
- AABR07054614.1
- Akr1c8 (aldo-keto reductase family 1 member C8)
- Alox12 (arachidonate 12-lipoxygenase, 12S type)
- Alox15 (arachidonate 15-lipoxygenase)
- Alox15b (arachidonate 15-lipoxygenase, type B)
- Bdkrb1 (bradykinin receptor B1)
- Cd74 (CD74 molecule)
- Cthrc1 (collagen triple helix repeat containing 1)
- Daglb (diacylglycerol lipase, beta)
- Hpgds (hematopoietic prostaglandin D synthase)
- Mif (macrophage migration inhibitory factor)
- Pla2g10 (phospholipase A2, group X)
- Pla2g4a (phospholipase A2 group 4A)
- Pla2g4f (phospholipase A2, group IVF)
- Pnpla8 (patatin like domain 8, phospholipase A2)
- Prxl2b (peroxiredoxin like 2B)
- Ptgds (prostaglandin D2 synthase)
- Ptges (prostaglandin E synthase)
- Ptges2 (prostaglandin E synthase 2)
- Ptges3 (prostaglandin E synthase 3)
- Ptges3l (prostaglandin E synthase 3 like)
- Ptges3l1 (prostaglandin E synthase 3-like 1)
- Ptgis (prostaglandin I2 synthase)
- Ptgs1 (prostaglandin-endoperoxide synthase 1)
- Ptgs2 (prostaglandin-endoperoxide synthase 2)
- Sco1 (synthesis of cytochrome C oxidase 1)
- Sigmar1 (sigma non-opioid intracellular receptor 1)
- Sphk1 (sphingosine kinase 1)
- Tbxas1 (thromboxane A synthase 1)

Identifier: GO:0006636
Synonyms: unsaturated fatty acid anabolism; unsaturated fatty acid biosynthesis; unsaturated fatty acid formation; unsaturated fatty acid synthesis
Parent terms: is a fatty acid biosynthetic process; is a unsaturated fatty acid metabolic process
Child terms with annotated genes: prostanoid biosynthetic process (26); lipoxin A4 biosynthetic process (3); lipoxin B4 biosynthetic process (1)
